Organism: Drosophila melanogaster
Source: FlyBase phenotype annotations (phenotypic class, or the anatomical structure affected)

Genes whose perturbation gives this phenotype (1):
- vnd (ventral nervous system defective): vnd<6> (embryonic stage 11) PMID:17038517; vnd<6> (embryonic stage 9) PMID:17038517

Phenotype: Ppv2 neuroblast
Neuroblast 2 of the posterior ventral protocerebrum.
Identifier: FBbt:00005928
Parent terms: is a ventral posterior protocerebral neuroblast
